Organism: Drosophila melanogaster
Source: FlyBase gene groups

Members (25):
snRNA:U2:34ABc, SmB, Sf3a1, Sf3a2, U2A, snRNA:U2:34ABb, Sf3b1, snRNA:U2:34ABa, SmF, Sf3b5, Sf3b2, Sf3b6, snRNA:U2:38ABa, snf, noi, SmE, SmD3, SmD1, Phf5a, SmD2, Sf3b3, snRNA:U2:38ABb, snRNA:U2:14B, Spx, SNRPG

Gene group: U2 small nuclear ribonucleoprotein particle (U2)
Identifier: FBgg0000522
Parent terms: subgroup of Spliceosomal small nuclear ribonucleoprotein particles (SNRNP)
